# DEGS1

Organism: Homo sapiens
Source: miEAA, miRTarBase mature

microRNAs (65):
hsa-miR-150-5p, hsa-miR-6744-3p, hsa-miR-4757-5p, hsa-miR-6813-3p, hsa-miR-6855-5p, hsa-miR-212-5p, hsa-miR-20a-5p, hsa-miR-520c-3p, hsa-miR-411-5p, hsa-miR-520d-3p, hsa-miR-3663-5p, hsa-miR-764, hsa-miR-519d-3p, hsa-miR-3606-5p, hsa-let-7a-5p, hsa-miR-34a-5p, hsa-miR-106a-5p, hsa-miR-192-5p, hsa-miR-4755-3p, hsa-miR-3934-5p, hsa-miR-6832-5p, hsa-miR-193b-5p, hsa-miR-3170, hsa-miR-5590-3p, hsa-miR-373-3p,
hsa-miR-302b-3p, hsa-miR-190a-3p, hsa-miR-6878-3p, hsa-miR-1224-3p, hsa-miR-520h, hsa-miR-6890-5p, hsa-miR-520e-3p, hsa-miR-520b-3p, hsa-miR-6848-3p, hsa-miR-6790-3p, hsa-miR-302d-3p, hsa-miR-20b-5p, hsa-miR-302c-3p, hsa-miR-19b-3p, hsa-miR-640, hsa-miR-378a-5p, hsa-miR-6843-3p, hsa-miR-520a-3p, hsa-miR-302e, hsa-miR-4662a-3p, hsa-miR-302a-3p, hsa-miR-4435, hsa-miR-520g-3p, hsa-miR-3187-3p, hsa-miR-125a-3p,
hsa-miR-215-5p, hsa-miR-4701-5p, hsa-miR-588, hsa-miR-6821-3p, hsa-miR-17-5p, hsa-miR-142-5p, hsa-miR-548s, hsa-miR-186-3p, hsa-miR-106b-5p, hsa-miR-372-3p, hsa-miR-526b-3p, hsa-miR-340-5p, hsa-miR-6778-3p, hsa-miR-155-5p, hsa-miR-93-5p
